# KIF3A

Organism: Homo sapiens
Source: miEAA, NPInter mature

microRNAs (78):
hsa-miR-103a-2-5p hsa-miR-105-3p hsa-miR-10b-3p hsa-miR-1225-3p hsa-miR-1246 hsa-miR-128-3p hsa-miR-129-2-3p hsa-miR-1302 hsa-miR-135a-5p hsa-miR-135b-3p hsa-miR-140-3p hsa-miR-144-3p hsa-miR-146a-3p hsa-miR-155-3p hsa-miR-16-1-3p hsa-miR-181a-3p hsa-miR-181b-5p hsa-miR-181c-3p hsa-miR-181d-5p hsa-miR-184 hsa-miR-188-3p hsa-miR-197-3p hsa-miR-199b-5p hsa-miR-200a-3p hsa-miR-200b-3p
hsa-miR-203a-3p hsa-miR-216a-3p hsa-miR-27a-3p hsa-miR-27b-3p hsa-miR-300 hsa-miR-3065-3p hsa-miR-3115 hsa-miR-3119 hsa-miR-3140-3p hsa-miR-3149 hsa-miR-3157-5p hsa-miR-3163 hsa-miR-320a-3p hsa-miR-320b hsa-miR-320c hsa-miR-320d hsa-miR-320e hsa-miR-323b-3p hsa-miR-338-3p hsa-miR-34a-3p hsa-miR-365a-3p hsa-miR-3681-3p hsa-miR-377-3p hsa-miR-379-3p hsa-miR-381-3p
hsa-miR-410-3p hsa-miR-411-3p hsa-miR-4262 hsa-miR-4275 hsa-miR-4277 hsa-miR-4287 hsa-miR-4320 hsa-miR-448 hsa-miR-450b-3p hsa-miR-455-3p hsa-miR-466 hsa-miR-489-3p hsa-miR-495-3p hsa-miR-497-3p hsa-miR-513a-3p hsa-miR-515-3p hsa-miR-519e-3p hsa-miR-522-3p hsa-miR-543 hsa-miR-545-3p hsa-miR-548b-3p hsa-miR-548d-3p hsa-miR-548g-3p hsa-miR-548i hsa-miR-596
hsa-miR-609 hsa-miR-610 hsa-miR-664a-3p
